Organism: Rattus norvegicus
Source: Gene Ontology annotations
Aspect: molecular function
Evidence codes: IBA biological aspect of ancestor; IDA direct assay; IEA electronic annotation; ISO sequence orthology; TAS traceable author statement

Genes annotated directly (5):
- Aldh1a1: enables, TAS PMID:8543180; ISO
- Aldh1a2: enables, IEA; ISO
- Aldh1a7: enables, IDA PMID:2753900; TAS PMID:2753900
- Aldh3a1: enables, IDA PMID:2831537; IBA; IEA
- Aldh3a2: enables, IDA PMID:1717467; IBA

GO term: 3-chloroallyl aldehyde dehydrogenase activity
Catalysis of the reaction: 3-chloroallyl aldehyde + H2O = 2 H+ + 2 e- + 3-chloroacrylic acid.
Identifier: GO:0004028
Parent terms: is a oxidoreductase activity, acting on the aldehyde or oxo group of donors, NAD or NADP as acceptor
